# regulation of jak-stat cascade

Organism: Homo sapiens
Source: Harmonizome dataset GO Biological Process Annotations 2015
Set type: biological process

Any process that modulates the frequency, rate or extent of the JAK-STAT signaling pathway. (Gene Ontology, GO_0046425)

Genes (83):
ADIPOR1, AGT, ARL2BP, CAV1, CCL5, CD300A, CD40, CISH, CLCF1, CNTF, CRLF1, CRLF3, CSF1R, CSF2, CTF1, CYP1B1, DAB1, DOT1L, ELP2, EPO, ERBB4, F2R, FGFR3, FLT3, GH1,
GHR, HES1, HES5, HGS, HPX, IFNA2, IFNG, IFNL1, IGF1, IL10, IL12A, IL12B, IL13, IL15, IL18, IL19, IL2, IL20, IL21, IL22RA2, IL23A, IL23R, IL24, IL26, IL3,
IL31RA, IL4, IL5, IL6, IL6R, IL6ST, ISL1, JAK2, KIT, LCK, LEP, LEPROT, LIF, LYN, NEUROD1, NF2, NOTCH1, OSM, PIGU, PPP2CA, PPP2R1A, PRL, PTPN2, SH2B2, SOCS1,
SOCS2, SOCS3, SOCS4, SOCS5, SOCS6, SOCS7, STRA6, TNFRSF1A

Link: http://amigo.geneontology.org/amigo/term/GO:0046425
